GO term: G2/MI transition of meiotic cell cycle
Species: Homo sapiens
Database: Gene Ontology annotations
Description: The cell cycle process in which a cell progresses from meiotic G2 phase to M phase of meiosis I.
Identifier: GO:0008315
Synonyms: meiotic cell cycle G2/MI phase transition; meiotic G2/MI phase transition; meiotic G2/MI transition
Parent terms: is a meiotic cell cycle phase transition; is a cell cycle G2/M phase transition; is a meiosis I cell cycle process
Aspect: biological process
Evidence codes: IDA direct assay; IEA electronic annotation

Genes annotated directly (1):
- NDC80 (NDC80 kinetochore complex component): acts upstream of or within, IDA PMID:23541922 | involved in, IEA
